Gene list: MP_ABNORMAL_HAIR_FOLLICLE_INNER_ROOT_SHEATH_MORPHOLOGY
Species: Mus musculus
Database: MSigDB 2026.2.Mm, Mammalian Phenotype Ontology
Description: any structural anomaly of the multilayered tube composed of terminally differentiated hair follicle keratinocytes that is surrounded by the outer root sheath; the layers of the inner root sheath include the companion layer, Henle's layer, Huxley's layer and the inner root sheath cuticle
Exact source: MP:0010685

Members (15):
Liph, Rhbdf2, Cux1, Dsg4, Krt25, Foxn1, Sp6, Scd1, Shh, Krt71, Hr, Sgk3, Egfr, Ksr1, Pkp3
